# histone H4K20 trimethyltransferase activity

Organism: Danio rerio
Source: Gene Ontology annotations
Aspect: molecular function
Evidence codes: IEA electronic annotation; ISS sequence or structural similarity

Catalysis of the reaction: L-lysyl(20)-[histone H4] + 3 S-adenosyl-L-methionine = 3 H+ + N(6),N(6),N(6)-trimethyl-L-lysyl(20)-[histone H4] + 3 S-adenosyl-L-homocysteine. This reaction is the addition of three methyl groups to the lysine residue at position 20 of the histone H4 protein, producing histone H4K20me3.

Genes annotated directly (1):
- smyd5 (SMYD family member 5): enables, IEA; ISS

Identifier: GO:0140943
Synonyms: histone H4K20 trimethylase activity; histone H4K20 trimethylation; histone lysine N-trimethyltransferase activity (H4-K20 specific)
Parent terms: is a histone H4K20 methyltransferase activity
